# hsa04020 Calcium signaling pathway

Organism: Homo sapiens
Source: miEAA, miRWalk Pathways mature

microRNAs (125):
hsa-let-7f-5p hsa-miR-99a-5p hsa-miR-598-3p hsa-miR-484 hsa-miR-196a-5p hsa-miR-199a-5p hsa-miR-25-3p hsa-miR-96-5p hsa-miR-221-3p hsa-miR-326 hsa-miR-10a-5p hsa-miR-125a-5p hsa-miR-125b-5p hsa-mir-186 hsa-miR-935 hsa-miR-10b-5p hsa-miR-148a-3p hsa-miR-15a-5p hsa-miR-301b-3p hsa-miR-769-3p hsa-miR-16-5p hsa-miR-615-3p hsa-miR-92a-3p hsa-miR-149-5p hsa-miR-532-3p
hsa-miR-132-3p hsa-miR-15b-5p hsa-miR-148b-3p hsa-miR-150-5p hsa-miR-296-3p hsa-miR-103a-3p hsa-miR-802 hsa-miR-203a-3p hsa-miR-219a-5p hsa-miR-3198 hsa-let-7a-5p hsa-miR-744-3p hsa-miR-31-5p hsa-miR-33b-5p hsa-miR-100-5p hsa-miR-22-3p hsa-miR-155-5p hsa-miR-32-5p hsa-miR-133b hsa-miR-331-3p hsa-miR-17-5p hsa-miR-1914-3p hsa-miR-7-5p hsa-miR-124-3p hsa-miR-19a-3p
hsa-miR-200c-3p hsa-miR-107 hsa-let-7d-5p hsa-miR-92b-3p hsa-miR-204-5p hsa-miR-197-3p hsa-miR-504-5p hsa-miR-320b hsa-miR-30c-5p hsa-miR-21-5p hsa-miR-559 hsa-miR-324-3p hsa-miR-18a-3p hsa-miR-138-5p hsa-miR-424-5p hsa-miR-224-5p hsa-miR-423-3p hsa-miR-27b-3p hsa-miR-877-3p hsa-miR-199b-5p hsa-let-7b-5p hsa-miR-26a-5p hsa-miR-140-5p hsa-miR-548d-3p hsa-miR-128-3p
hsa-miR-24-2-5p hsa-miR-744-5p hsa-miR-542-5p hsa-miR-505-3p hsa-miR-186-5p hsa-miR-205-5p hsa-miR-106b-5p hsa-miR-324-5p hsa-miR-320c hsa-miR-34a-5p hsa-miR-1301-3p hsa-miR-340-5p hsa-let-7e-5p hsa-miR-215-5p hsa-miR-365a-3p hsa-miR-361-5p hsa-miR-146a-5p hsa-miR-877-5p hsa-miR-302d-3p hsa-miR-133a-3p hsa-miR-30a-5p hsa-miR-106a-5p hsa-miR-93-5p hsa-miR-671-5p hsa-miR-196b-5p
hsa-miR-192-5p hsa-miR-24-3p hsa-miR-27a-3p hsa-miR-98-5p hsa-let-7c-5p hsa-miR-335-5p hsa-miR-320a-3p hsa-miR-17-3p hsa-miR-9-5p hsa-miR-421 hsa-miR-186-3p hsa-miR-23b-3p hsa-miR-1296-5p hsa-miR-423-5p hsa-miR-193b-3p hsa-miR-372-3p hsa-miR-1226-3p hsa-miR-19b-3p hsa-miR-183-5p hsa-miR-145-5p hsa-miR-26b-5p hsa-miR-142-3p hsa-miR-1-3p hsa-miR-122-5p hsa-miR-375-3p
